Organism: Homo sapiens
Source: TFLink, small-scale evidence

Targets (1):
- SFTPB (surfactant protein B): inferred by curator [TRRUST]; PMID 11274148, 29087512

Transcription factor: MYBBP1A (MYB binding protein 1a)
